GO term: chorismate biosynthetic process
Species: Saccharomyces cerevisiae S288C
Database: Gene Ontology annotations
Description: The chemical reactions and pathways resulting in the formation of the unsymmetrical ether derived from phosphoenolpyruvate and 5-phosphoshikimic acid formed as an intermediate in the biosynthesis of aromatic amino acids and many other compounds.
Identifier: GO:0009423
Synonyms: chorismate anabolism; chorismate biosynthesis; chorismate formation; chorismate synthesis; shikimate pathway
Parent terms: is a dicarboxylic acid biosynthetic process; is a chorismate metabolic process
Aspect: biological process
Evidence codes: IBA biological aspect of ancestor; IEA electronic annotation; RCA reviewed computational analysis; TAS traceable author statement

Genes annotated directly (4):
- ARO1 (pentafunctional protein ARO1p): involved in, TAS PMID:1943992; IBA; IEA; RCA
- ARO2 (bifunctional chorismate synthase/riboflavin reductase): involved in, IBA; IEA; RCA
- ARO3 (3-deoxy-7-phosphoheptulonate synthase ARO3): involved in, TAS PMID:1943992; IEA; RCA
- ARO4 (3-deoxy-7-phosphoheptulonate synthase ARO4): involved in, TAS PMID:1943992; IEA; RCA
